Malassezia sympodialis ATCC 42132: curated Gene Ontology annotations
Source: UniProt-GOA
Evidence codes: EXP inferred from experiment

extracellular region (cellular component, GO:0005576)
- MSY001_2108 (GMC oxidoreductase family protein Mala s 12): located in, EXP PMID:16867055
